Organism: Rattus norvegicus
Source: Gene Ontology annotations
Aspect: biological process
Evidence codes: IEA electronic annotation; IMP mutant phenotype; ISO sequence orthology; ISS sequence or structural similarity

Genes annotated directly (7):
- Ccn3 (cellular communication network factor 3): involved in, ISS; ISO
- Esyt1 (extended synaptotagmin 1): involved in, IEA
- Esyt2 (extended synaptotagmin 2): acts upstream of or within, ISO | involved in, IEA
- Esyt3 (extended synaptotagmin 3): acts upstream of or within, ISO | involved in, IEA
- Pdlim1 (PDZ and LIM domain 1): involved in, IMP PMID:22659164
- Plec (plectin): involved in, ISO
- Pml (PML nuclear body scaffold): involved in, IEA; ISO

Genes annotated directly: acts upstream of or within, ISO (14):
Tns1, Tmem201, Pip5k1a, Fam114a1, Schip1, Zfand5, Lamtor2, Spag6l, Sgpl1, Ilk, Arid5b, Iqgap1, Syne2, Pmp22

GO term: fibroblast migration
Cell migration that is accomplished by extension and retraction of a fibroblast pseudopodium. A fibroblast is a connective tissue cell which secretes an extracellular matrix rich in collagen and other macromolecules.
Identifier: GO:0010761
Synonyms: fibroblast cell migration
Parent terms: is a ameboidal-type cell migration
